Organism: Homo sapiens
Source: Harmonizome
Gene-disease associations sourced from curated repositories, GWAS catalogues, animal models and the scientific literature

Tetraamelia Syndrome 2: RSPO2
Lipidemia Retinalis: APOC2, G6PC1, LPL, SLC37A4
Benign Epithelial Tumor Of Ovary: ELF5
Ritscher-Schinzel Syndrome: CCDC22, WASHC5
Horner Syndrome: KIF1B, POMC
Pseudopapilledema: NLRC4, NLRP3, PAX6, PLXNA2
  OMIM mapping confirmed by DO. [SN]. (Human Disease Ontology, DOID_1392)
Retrocollis: KMT2B, MAPT, PRKRA
  A form of torticollis in which the head is drawn back, either due to a permanent contractures of neck extensor muscles, or to a spasmodic contracture. (Human Phenotype Ontology, HP_0002544)
Hypoammonemia: OCRL
  A decreased concentration of ammonia in the blood. (Human Phenotype Ontology, HP_0100493)
Bowen-Conradi Syndrome: EMG1, UTP14A, VWF
  OMIM mapping confirmed by DO. [SN]. (Human Disease Ontology, DOID_0050684)
Tetra-Amelia: RSPO2, WNT3
Acanthoma: FGF7, FGFR2, FGFR3, KRT10, PTCH1
Mononeuritis: KNTC1
Microphakia: AKT1, EPHB2, FGFR2, HMX1, LMX1B, MAPK1
  Abnormal smallness of the lens. (Human Phenotype Ontology, HP_0012376)
Skeletal Dysplasia With Acanthosis Nigricans: FGFR3
Leukocoria: ARL6IP6, ATOH7, RB1, TINF2
Congenital Macroglossia: CDKN1C, CTSC, MED13L, NT5E, SPRY2
Naegeli Syndrome: KRT14
Adenomyoma: CCND1, CDKN1A, CTNNB1, MLH1, MME, STK11
  A carcinosarcoma that has_material_basis_in gland and muscle components. (Human Disease Ontology, DOID_2609)
Melanoderma (Disorder): POMC, TYR
Ohdo Syndrome: MED12
Congenital Atransferrinemia: FXN, TF
  Congenital atransferrinemia is a very rare hematologic disease caused by a transferrin (TF) deficiency and characterized by microcytic, hypochromic anemia (manifesting with pallor, fatigue and growth retardation) and iron overload, and that can be fatal if left untreated. (Orphanet Rare Disease Ontology, Orphanet_1195)
Blastomycosis: ERC2, GC, GPT, IL17A, IL6
  A primary systemic mycosis that results_in a systemic fungal infection, has_material_basis_in Blastomyces dermatitidis, transmitted_by airborne spores and has_symptom skin lesions, has_symptom lung lesions and has_symptom pleural thickening. (Human Disease Ontology, DOID_12663)
Fibrocalculous Pancreatic Diabetes: CRISPLD2, HLA-DQB1, INSR, REG1A, SPINK1, TNF
Acrokeratosis Verruciformis Of Hopf: ATP2A2
Prickle1-Related Progressive Myoclonus Epilepsy With Ataxia: KCTD7, PRICKLE1, TBC1D24
Atrophy Of Seminal Vesicle: NOX1, NOX4
Polychondritis: ATN1
Pick Complex: MAPT
Amelia: CDH11, TBX4, VIM
  Congenital absence (aplasia) of one or more limbs. (Human Phenotype Ontology, HP_0009827)
Cauda Equina Syndrome: CSF2, HLA-B, LAMC2
  A peripheral nervous system disease that involves an acute loss of function of the lumbar plexus, neurologic elements (nerve roots) of the spinal canal below the termination (conus) of the spinal cord. (Human Disease Ontology, DOID_11577)

Collection: DisGeNET Gene-Disease Associations
